Organism: Xenopus laevis
Source: Gene Ontology annotations
Aspect: biological process
Evidence codes: IEA electronic annotation; ISS sequence or structural similarity

Genes annotated directly (2):
- dusp3.L (dual specificity phosphatase 3 L homeolog): acts upstream of or within, IEA
- limch1.L (LIM and calponin homology domains 1 L homeolog): acts upstream of or within, ISS

Further genes annotated to more specific terms (2):
- pten.L (phosphatase and tensin homolog L homeolog)
- itgb1bp1.S (integrin subunit beta 1 binding protein 1 S homeolog)

GO term: regulation of focal adhesion assembly
Any process that modulates the frequency, rate or extent of focal adhesion formation, the establishment and maturation of focal adhesions.
Identifier: GO:0051893
Parent terms: is a regulation of cell-matrix adhesion; is a regulation of cell-substrate junction assembly
Regulates: regulates focal adhesion assembly
Child terms with annotated genes: negative regulation of focal adhesion assembly (2)
